single-stranded DNA 5'-3' DNA exonuclease activity
Candidozyma auris, Gene Ontology annotations

Catalysis of the sequential cleavage of nucleotides (such as mononucleotides or dinucleotides) from a free 5' terminus of a single-stranded DNA molecule.

Identifier: GO:0045145
Parent terms: is a single-stranded DNA exodeoxyribonuclease activity; is a 5'-3' DNA exonuclease activity
Aspect: molecular function
Evidence codes: IEA electronic annotation

Genes annotated directly (1):
- B9J08_002569: enables, IEA
